NFIA-related disorder
Drosophila melanogaster, Alliance of Genome Resources disease annotations

A syndrome that has material basis in heterozygous mutation in the NFIA gene on chromosome 1p31 and that is characterized by macrocephaly, seizures, developmental delay, dysmorphic features, ventriculomegaly, and hypotonia.

Identifier: DOID:0060409
Synonyms: brain malformations with or without urinary tract defects; BRMUTD; NFIA-RELATED CONDITION
Parent terms: is a autosomal dominant disease; is a chromosomal deletion syndrome; is a Nervous System Malformations; is a Urinary Tract Abnormalities
Evidence codes: IEA electronic annotation

Associated genes (1):
- NfI (Nuclear factor I): implicated via orthology, IEA based on NFIA (Hsa)
